Organism: Homo sapiens
Source: ChEA3 tissue library, colon
Content: genes co-expressed with the factor in samples of this tissue

Co-expressed genes (300):
AC009336.19, NRN1, HOXD9, ANGPT2, TSPAN18, ESM1, AC112198.1, GPRC5B, ABCA4, VWFP1, ERG, TIE1, GIPC3, CASP12, NID1, PODXL, VWF, LDB2, COL4A2, SELENON, EDNRB, HCRTR1, CETP, TDRD10, TM4SF18,
TBX1, FLT4, MYCT1, EPAS1, EFEMP1, ZNF521, PECAM1, P4HA3, FAR2P2, ITGB3, THSD1, TMEM235, CDH5, LAMB2, RPS6KA2, FBXL7, PDE2A, MMRN1, CD34, KLHL4, AFAP1L1, PEAR1, CNN3, DOCK6, ECSCR,
KDR, GNG11, CYB5R3, RELN, FAM171A1, NRP2, MYH10, RP11-599J14.2, TGFBR2, PLXND1, HERC2P2, COL4A1, SLC30A3, TCF7L1, RHOJ, LRRC70, PCDH12, TNFAIP1, PIEZO2, PLSCR4, VIM, CDH13, TCF4, GRB10, ROBO4,
DIPK2B, CD99L2, FGD5, AC255361.1, MSANTD3-TMEFF1, ECE1, KIF3C, NTN4, RPL13AP5, ZDHHC14, DIPK1B, ELAPOR2, APLP2, BMP6, HOXD8, PRCP, WSB1, HECW2, KCTD12, DOCK9, TEAD2, WASF3, PLCG1, CDK2AP2P2, TAL1,
PCDHGB7, CSGALNACT1, HSPG2, IL6ST, EXOC3L1, SEPTIN5, CLEC4M, PROX1, GJA1, ALDH1A1, EXOC6, PLXNA2, PIP5K1C, CALCRL, QRFPR, SHROOM4, ZNF618, ARHGEF7, GLRB, BMX, LAMA4, RAPGEF4, EGFL7, CYP26C1, GPIHBP1,
RP11-693N9.2, TMEFF1, SPHK1, NDRG4, CH17-296N19.1, SNED1, CRIM1, SHE, CCDC188, GALNT18, TIMP3, BCL6B, SMCO3, ART4, ENTREP1, KIF17, BEND3P2, PTGER4P2, ARHGAP17, CNTNAP3P2, USP13, HYAL2, PKIA, NRG3, CYP2AC1P,
ANKRD55, UAP1L1, CAVIN2, PDPN, SYNPO, HOXD3, LAMP3, ZNF300, SEMA3G, OR1L8, MPDZ, NTAN1, DCHS1, A4GALT, MAPK11, RASIP1, EPHB4, OPN1LW, CHST10, CNTNAP1, NUAK1, MYLK2, PREX2, SDC3, PALM,
MEGF8, GIMAP8, RAB11FIP5, SULT1C4, MRPL50P2, LRRC32, HNRNPUP1, NFE2L1, LEPR, AC073621.2, GNA12, HHIP, SHC1, PDGFB, PURG, PPP1R16B, ARHGEF15, HMGN2P15, RASGRF2, ADCY4, RAMP3, WIZ, ZNF423, TIPE3, BCR,
RP11-435F17.3, HOMER3, FZD4, RIMKLB, L3MBTL3, ZC3H7B, ADGRL4, ALPK3, STK25, MID2, RP11-1012A1.7, TBC1D4, CDK2AP1, ITPRIP, VAT1, FTH1P15, KANK3, RP11-740N7.4, CTD-2224J9.8, OTOF, WWTR1, PXDN, ADGRF5, ENG, SMYD2,
SOX18, SLC2A12, ISY1-RAB43, RTL8B, GRAPL, CCDC74A, GIT1, CCDC74B, TEK, MOV10L1, CLEC14A, ABCB10P4, GASK1B, C3orf36, MARK4, CLCN6, ABCA3, MAP2, DNAJC5G, ZNF362, KCNIP1, CIMAP1D, PLD2, RP11-82H13.2, S1PR1,
TSPAN14, HMGN2P3, HEY1, TXNDC5, SEC14L1, WASF1, TAOK2, ARHGAP31, RP11-51F16.8, CERS1, FAM219A, MRGPRX4, PHC1P1, THBS1, SASH1, SAMD14, TRPV4, PRXL2A, ADAMTS7, TBC1D9B, TMEM255B, ST6GALNAC3, PITPNM2, SIRPA, RAB11FIP3,
ADD1, TNFSF18, RP11-101E5.7, ABLIM3, AC006987.4, NUDT11, NACAD, SV2A, NINL, CTIF, GRAP, PIR, FUCA1P1, RAI14, MVB12B, TBC1D25, COX6A1P2, RP11-459D22.1, RHOBTB1, ARMCX2, CTD-3148I10.9, CCM2L, TTYH3, ARRB1, SRPX

Transcription factor: HOXD4 (homeobox D4)
